bent bone dysplasia syndrome 2
Homo sapiens, Alliance of Genome Resources disease annotations

A bone remodeling disease characterized by defects in both the axial and appendicular skeleton, with radiographic findings of undermineralized bone and a distinct angulation of the mid femoral shaft that has material basis incompound heterozygous mutation in the LAMA5 gene on chromosome 20q13.

Identifier: DOID:0060993
Synonyms: BBDS2
Parent terms: is a autosomal recessive disease; is a Bent Bone Dysplasia Syndrome
Evidence codes: IAGP association of genotype and phenotype

Associated genes (1):
- LAMA5 (laminin subunit alpha 5): implicated, IAGP
